# AG-013736

Organism: Homo sapiens
Source: DSigDB
Evidence: kinase inhibitor profiling, Kinome Scan panel

Targets (39):
- LRRK2 (leucine rich repeat kinase 2): Kd 920.0 nM; Kd 990.0 nM
- MAP4K1 (mitogen-activated protein kinase kinase kinase kinase 1): Kd 330.0 nM
- FLT3 (fms related receptor tyrosine kinase 3): Kd 330.0 nM; Kd 250.0 nM; Kd 270.0 nM; Kd 200.0 nM
- AXL (AXL receptor tyrosine kinase): Kd 420.0 nM
- EPHB6 (EPH receptor B6): Kd 360.0 nM
- MAP4K4 (mitogen-activated protein kinase kinase kinase kinase 4): Kd 350.0 nM
- KDR (kinase insert domain receptor): Kd 5.9 nM
- RET (ret proto-oncogene): Kd 120.0 nM; Kd 100.0 nM
- DDR1 (discoidin domain receptor tyrosine kinase 1): Kd 340.0 nM
- MET (MET proto-oncogene, receptor tyrosine kinase): Kd 990.0 nM; Kd 820.0 nM
- STK16 (serine/threonine kinase 16): Kd 370.0 nM
- TNK1 (tyrosine kinase non receptor 1): Kd 160.0 nM
- CDKL2 (cyclin dependent kinase like 2): Kd 530.0 nM
- CSF1R (colony stimulating factor 1 receptor): Kd 21.0 nM
- MAP3K19 (mitogen-activated protein kinase kinase kinase 19): Kd 270.0 nM
- PLK4 (polo like kinase 4): Kd 16.0 nM
- FLT1 (fms related receptor tyrosine kinase 1): Kd 5.8 nM
- FGFR1 (fibroblast growth factor receptor 1): Kd 380.0 nM
- TNIK (TRAF2 and NCK interacting kinase): Kd 180.0 nM
- SLK (STE20 like kinase): Kd 1000.0 nM
- RIOK3 (RIO kinase 3): Kd 1000.0 nM
- FGFR3 (fibroblast growth factor receptor 3): Kd 210.0 nM
- TIE1 (tyrosine kinase with immunoglobulin like and EGF like domains 1): Kd 97.0 nM
- FLT4 (fms related receptor tyrosine kinase 4): Kd 170.0 nM
- TEK (TEK receptor tyrosine kinase): Kd 310.0 nM
- PDGFRA (platelet derived growth factor receptor alpha): Kd 0.51 nM
- PDGFRB (platelet derived growth factor receptor beta): Kd 0.57 nM
- BMP2K (BMP2 inducible kinase): Kd 1000.0 nM
- FGFR2 (fibroblast growth factor receptor 2): Kd 110.0 nM
- KIT (KIT proto-oncogene, receptor tyrosine kinase): Kd 1.7 nM; Kd 0.49 nM; Kd 3.2 nM; Kd 1.4 nM
- AURKB (aurora kinase B): Kd 11.0 nM
- ABL1 (ABL proto-oncogene 1, non-receptor tyrosine kinase): Kd 63.0 nM; Kd 1.5 nM; Kd 23.0 nM; Kd 330.0 nM
- AURKC (aurora kinase C): Kd 1.3 nM
- MAP2K5 (mitogen-activated protein kinase kinase 5): Kd 140.0 nM
- ABL2 (ABL proto-oncogene 2, non-receptor tyrosine kinase): Kd 70.0 nM
- MINK1 (misshapen like kinase 1): Kd 560.0 nM
- MAP4K5 (mitogen-activated protein kinase kinase kinase kinase 5): Kd 550.0 nM
- ULK3 (unc-51 like kinase 3): Kd 670.0 nM
- AURKA (aurora kinase A): Kd 72.0 nM
